microRNA set: GGCCCCA
Species: Mus musculus
Database: miEAA, miRBase Seed family mature

microRNAs (1):
mmu-miR-874-5p
